Organism: Xenopus tropicalis
Source: Alliance of Genome Resources disease annotations
Evidence codes: IEA electronic annotation

Associated genes (2):
- f5 (coagulation factor V (proaccelerin, labile factor)): implicated via orthology, IEA based on F5 (Hsa)
- proc (protein C, inactivator of coagulation factors Va and VIIIa): implicated via orthology, IEA based on PROC (Hsa)

Disease: thrombophilia due to activated protein C resistance
A thrombophilia characterized by resistance of F5 to cleavage and inactivation and increased tendency for thrombosis that has material basis in heterozygous mutation in F5 on chromosome 1q24.2.
Identifier: DOID:0111902
Synonyms: activated protein C resistance; APC resistance; Apc Resistance, Leiden Type; Factor V Leiden Thrombophilia; Hereditary Resistance To Activated Protein C; PCCF DEFICIENCY
Parent terms: is a autosomal dominant disease; is a thrombophilia; is a Inherited Blood Coagulation Disease; is a Coagulation Protein Disorders
